LEUTX (leucine twenty homeobox)
Homo sapiens, ChEA3, ARCHS4 co-expression library

Content: the 300 genes whose expression follows the factor's most closely across public RNA-seq samples

Co-expressed genes (300):
MBD3L2, PRAMEF11, PRAMEF4, PRAMEF25, KHDC1P1, C1DP4, MBD3L5, DUXA, SSU72L5, PRAMEF5, C1DP2, ZSCAN5B, HNRNPCL3, MBD3L3, PRAMEF9, ZSCAN4, SSU72L4, PRAMEF15, FOXR1, PRAMEF22, ZNF735, PRAMEF6, SSU72L2, TPRX2, PRAMEF14,
TPRX1, PRAMEF19, PRAMEF20, DUXB, SSU72L6, SSU72L3, IL17B, PRELID3BP4, UBTFL3, MBD3L4, RFPL4A, HNRNPCL1, HNRNPCL4, PRAMEF2, HNRNPCL2, RFPL4AL1, SNAI1P1, PRAMEF18, PRAMEF26, ZNF679, KHDC1L, TRIM64FP, PRAMEF10, KLF17, UBTFL5,
CCNA1, PRAMEF33, PRR23B, PRAMEF36P, PRAMEF28P, DPPA5, RFPL1, TRIM51BP, PRAMEF8, PRAMEF12, TRIM51FP, FIGLA, UBTFL2, TRIM43B, RFPL2, PRAMEF1, KHDC3L, PRSS58, KDM4E, PRAMEF27, TRIM53AP, FAM90A28P, ZIM3, ZSCAN5C, PRAMEF13,
PRAMEF17, PRAMEF30P, SSU72L1, ZNF280A, TRIM43, ATP5PBP7, PRAMEF7, DPRX, TRIM53CP, DPPA3, CCNE1, FAM90A27P, ARGFX, PKD1L3, TRIM49, BRDT, UBTFL1, TRIM49C, TRIM49D2, TRIM49D1, TRIM51, ACTL8, C1DP3, RFPL4B, RPS17P11,
ZNF723, DPPA3P2, FRG2EP, TRIAP1P1, GDF9, CFAP58, ATP1B3P1, ZP4, KLF18, TRIM43CP, TAFA3, ZNF705D, ZP2, UBTFL7, PRAMEF35P, TRIM64, OOSP2, EIF4A3P1, TRIM51CP, SSU72P6, ZNF296, TRIM64DP, BECN2, TRIM75, ZSCAN5DP,
PRAMEF34P, ZNF479, H1-7, OOEP, NLRP13, MAJIN, TRIM48, IGHEP1, GIP, ALPG, SOX15, LYPD4, TRIM60, IZUMO1R, PABPN1L, ABCC6P1, FRG2B, SIAH1, KHDC1, ELOBP2, ZNF705G, TRIM61, SERTAD3, TRIM49B, ZNF728,
ARL4D, SLC6A5, OR8G5, SNAPC2, OR8G3, ZNF733P, MTCO2P32, ZNF705A, TCF24, NAA11, PADI6, AURKC, FAM90A24, FTHL17, PDCL3, IGHVII-44-2, YRDC, FRG2C, NANOGNB, OXT, DPPA2, ZP3, TMEM92, H1-1, BZW1P2,
NLRP4, RPL21P108, FAM90A12, ALG1L15P, PRR23A, OR5A1, MSRA, FOXO1B, MFSD2A, FRG2, COX4I2, BIK, RPL39P40, MED26, GINS3, TUBB8P6, SPMIP9, MFAP1, MAGEA2, SSX4, SSX4B, HSF2BP, TOR1B, FAM90A13, CCNB1,
MKRN4P, RBMY1J, HDGFL1, TFB2M, SERTAD1, GPATCH3, MED15P5, SPDYC, NUFIP1, SPATA2, ZNF705EP, RIIAD1, DBR1, PCP4L1, PARL, RPL36, CENPA, FRAT2, RPS13, KLHL11, VCY, VCY1B, TLE6, ZNF394, TRIM77BP,
GATA6, TRIM51EP, CT47A1, RHEBL1, TOX2, THAP11, CLPP, TRIM64B, RPL10L, SPMAP2, NAP1L4P2, TUBB7P, AMD1, NLRP11, HHLA2, ZNF878, FUCA1P1, ZNF734P, SSX6P, UBTFL6, ZAR1, TUBBP5, UBE2C, EIF1AD, NLRP9,
TAS1R1, PRR23D1, FAM151A, SAP18, GBX2, TAF13, TTC9C, TUBB8P7, LRRC38, CNBD1, TRIM64C, FAM90A1, MAD2L1BP, NRBF2, RPS5, YPEL2, TIMM8A, CDK7, CBLN1, DCDC2C, RPP25, SLC35E4, STIL, FBXO36P1, PRAMEF32P,
MAGEA12, FAM90A17, FMR1NB, FBXL12, TRPC7, CT47B1, DNMT1, ERICH2, WDR47, GARIN3P1, CLP1, TUBB8P11, TRIM53BP, EIF4A3, TCL1A, PRAMEF31P, SKOR1, ISM1, CUL2, PDE8B, PRR23D2, ZNF716, ZNF597, CNNM2, RBM8A
